channel regulator activity
Sus scrofa, Gene Ontology annotations

Binds to and modulates the activity of a channel. A channel catalyzes energy-independent facilitated diffusion, mediated by passage of a solute through a transmembrane aqueous pore or channel.

Identifier: GO:0016247
Parent terms: is a transporter regulator activity
Child terms with annotated genes: channel inhibitor activity (24); channel activator activity (12); ion channel regulator activity (104)
Aspect: molecular function
Evidence codes: IBA biological aspect of ancestor; IEA electronic annotation

Genes annotated directly (2):
- NALF1 (NALCN channel auxiliary factor 1): enables, IBA; IEA
- SNF8 (SNF8 subunit of ESCRT-II): enables, IEA

Genes annotated directly: enables, IBA (7):
CACNG7 CACNG3 CACNG8 CACNG4 CACNG5 CACNG2 NALF2

Further genes annotated to more specific terms (107):
A0A4X1VA51 A0A5G2QQF7 ADRB2 AKAP9 AMIGO1 ARFGAP2 ATP2A2 BSND CABP4 CABP5 CACHD1 CACNG1 CACNG6 CAV3 CDK5RAP1 CFTR CLCN2 COMMD1 DPP10 DPP6 ENSA FGF11 FGF12 FGF13 FGF14
FKBP1B FXYD1 FXYD2 FXYD3 FXYD4 FXYD5 GEM GRM2 GRM3 ITPR1 KCNAB1 KCNAB3 KCNB1 KCNB2 KCNE1 KCNE2 KCNE4 KCNE5 KCNF1 KCNG1 KCNG2 KCNG3 KCNG4 KCNIP1 KCNIP3
KCNMB1 KCNMB2 KCNMB3 KCNMB4 KCNS1 KCNS2 KCNV1 KCNV2 KDSR LAMP1 LAMP2 LRRC26 LRRC3 LRRC38 LRRC3C LRRC52 LRRC55 LYNX1 MCUB NEDD4 NEDD4L NRXN3 PACSIN3 PCSK9 PTPN3
RANGRF RASA3 REM1 REM2 RRAD SCN1B SCN2B SCN3B SCN4B SGK1 SGK3 SMDT1 STAC STAC3 STIM1 STIM2 STIMATE STING1 STOM STOML3 SUMO1 TMC7 TMEM168 TMPRSS3 TNNI3
TSPAN13 UNC93A WNK1 WNK2 WNK3 WNK4 YWHAH
